regulation of gene expression
Canis lupus familiaris, Gene Ontology annotations

Any process that modulates the frequency, rate or extent of gene expression. Gene expression is the process in which a gene's coding sequence is converted into a mature gene product (protein or RNA).

Identifier: GO:0010468
Parent terms: is a regulation of macromolecule biosynthetic process
Regulates: regulates gene expression
Child terms with annotated genes: regulation of cytokine production (428); pre-B cell allelic exclusion (3); regulation of production of molecular mediator of immune response (79); regulation of DNA-templated transcription (2455); post-transcriptional regulation of gene expression (568); positive regulation of gene expression (621); negative regulation of gene expression (851); signal transduction involved in regulation of gene expression (4); regulation of heterochromatin formation (9); circadian regulation of gene expression (41); epigenetic regulation of gene expression (181); regulation of RNA splicing (124); regulation of post-transcriptional gene silencing (17); regulation of gene silencing by regulatory ncRNA (21); regulation of mRNA catabolic process (125); regulation of mitochondrial gene expression (24); regulation of oxytocin production (1); maternal-to-zygotic transition of gene expression (1); negative regulation of transcription initiation-coupled chromatin remodeling (2); regulation of protein maturation (25); regulation of rRNA processing (8); regulation of tRNA processing (1)
Aspect: biological process
Further genes annotated only to more specific terms: 3478
Evidence codes: IBA biological aspect of ancestor; IEA electronic annotation; ISS sequence or structural similarity

Genes annotated directly (2):
- CDH1 (cadherin 1): involved in, IEA; ISS
- TCF19 (transcription factor 19): involved in, IEA; IBA

Genes annotated directly: involved in, IBA (27):
- LOC608075 (tripartite motif-containing protein 43-like)
- TRIM11 (tripartite motif containing 11)
- A0A8I3PMW8
- RFPL4B (ret finger protein like 4B)
- TRIM22 (tripartite motif containing 22)
- ZNF331 (zinc finger protein 331)
- RFPL4A (ret finger protein like 4A)
- LOC477391 (zinc finger protein 596-like)
- TRIM4 (tripartite motif containing 4)
- TRIM6 (tripartite motif containing 6)
- LOC119868827 (E3 ubiquitin-protein ligase TRIM4-like)
- A0A8I3NP47
- TRIM58 (tripartite motif containing 58)
- ZNF71 (zinc finger protein 71)
- CHD6 (chromodomain helicase DNA binding protein 6)
- LOC485143 (tripartite motif-containing protein 64)
- LOC119864875 (tripartite motif-containing protein 43-like)
- LOC479011 (Y-box-binding protein 1)
- TRIM68 (tripartite motif containing 68)
- YBX1 (Y-box binding protein 1)
- CHD7 (chromodomain helicase DNA binding protein 7)
- TRIM77
- A0A8I3Q4U7
- TRIM21 (tripartite motif containing 21)
- A0A8I3PF62
- MEFV (MEFV innate immunity regulator, pyrin)
- YBX2 (Y-box binding protein 2)

Genes annotated directly: involved in, IEA (188):
PCBP4, TRIB1, NFKB1, IRAK1, ACVR1B, KAT2A, CDK3, LOC100686099, ASH2L, RFXANK, MYOD1, ZNF507, ROCK1, RIPK3, HRG, ZNF445, GNB3, A0A8I3PBK6, LOC119870872, HNRNPU, IL17F, AFF4, DNMT3B, DAXX, TNRC6C,
PIAS4, HMG20B, STX1B, KMT2E, TTC5, MDM2, ZNF784, RBM23, LOC119864623, MARF1, KDM4B, SRI, PROX1, ZNF407, TSHZ1, ABL1, COQ7, ZNF623, HIF1A, GLI3, RORC, ZNF827, ZNF683, DDX21, EXOSC3,
SAV1, TET1, KDM5A, ATM, PKP3, TTC21B, SRPK2, PTPRC, TSHZ3, PRMT6, DRD3, EXOSC10, ZNF467, RORA, CDK2, TET3, CDK4, MCPH1, MECOM, ZNF319, SHH, USP16, MC1R, CD40LG, LOC100682666,
CBX3, KDM5B, TET2, A0A8I3MP59, CLOCK, ZNF462, LRPPRC, ANKRD2, MET, NKAP, LBH, ZNF512, REST, FGFR4, TXK, MDFI, REL, STK3, VEZF1, EIF1, PRDM2, JAG1, A0A8I3MJX6, MDFIC, PRDM1,
NFKBIL1, SNIP1, LOC119881384, LRRK2, KDM5C, PASD1, METTL23, BMI1, ZNF239, A0A8I3MSL0, LOC488951, UPF1, SRCAP, GLI1, KDM8, KDM4C, BAP1, TRIM32, TSHZ2, NUCLEOLIN, POU1F1, CUL3, LOC100685630, RBM39, SAMD10,
PRDM16, MDFIC2, RBL1, CBX1, BEND6, WNT3A, CBX5, RELB, LOC106558999, TENT2, A0A8I3S739, A0A8I3RWA6, CD40, DPPA5, A0A8I3RNV7, INSR, ATRAID, A0A8I3MMV0, ZNF792, ZNF335, ZNF202, DNMT3A, ZFP36L1, HMGA1, GLI2,
RORB, NIPBL, NPAS2, AFF2, ZSCAN31, ZNF197, A0A8I3N1C2, CRKL, NR1D1, ZNF142, JMJD4, AFF1, ZBTB16, CDK6, PSEN1, PIN1, ZBTB41, IL23A, PRDM14, AFF3, TFDP1, PRDM6, DNMT3L, ATP1B1, A0A8I3PBW6,
VHL, AHR, RELA, HMGA2, KAT2B, KDM5D, EIF1B, KLF15, PDGFB, DOT1L, TFDP2, ZNF513, CIAO3

Genes annotated directly: involved in, IBA; IEA (36):
A0A8I3N4T6, A0A8I3P0M8, A0A8I3P8X6, A0A8I3RU64, ADNP, ADNP2, ANKRA2, ATXN7L3B, C1D, CAVIN4, CGGBP1, CRIP1, DHH, HMG20A, HNRNPAB, HNRNPD, HNRNPDL, IHH, JARID2, KDM4A, KDM6A, KDM6B, LOC485121, NFKBID, NFKBIZ,
PRDM12, PRDM13, PRDM4, SETD2, TARDBP, TOB1, TOB2, TRIM38, TRIM44, UNCX, UTY
